Relations of Homo sapiens RNF6 in curated interaction databases, through Pathway Commons

RNF6 interacts with ABLIM1 (BioGRID) [PMID 27684187]; AHCYL1 (BioGRID) [PMID 26871637]; ALOX5 (IntAct/BioGRID) [PMID 28514442, 33961781]; ALOXE3 (BioGRID) [PMID 33961781]; AP2A2 (BioGRID) [PMID 27684187]; AR (IntAct/BioGRID) [PMID 19345326, 28324045]; ARPC2 (BioGRID) [PMID 27684187]; ASAH1 (IntAct/BioGRID) [PMID 28514442]; BRCA1 (IntAct/BioGRID) [PMID 29656893]; CBY2 (BioGRID) [PMID 26871637]; CCDC33 (BioGRID) [PMID 26871637]; CCDC57 (BioGRID) [PMID 26871637]; CD59 (BioGRID) [PMID 27684187]; CDKN1B (BioGRID) [PMID 35456636]; CEP70 (BioGRID) [PMID 26871637]; CORO1C (BioGRID) [PMID 27684187]; CPNE5 (BioGRID) [PMID 33961781]; CTNNB1 (BioGRID) [PMID 27684187]; CUL4A (BioGRID) [PMID 36688959]; ESR1 (BioGRID) [PMID 30496760]; FOXA1 (BioGRID) [PMID 30496760]; GNA11 (BioGRID) [PMID 27684187]; GNAI2 (BioGRID) [PMID 27684187]; GNAI3 (BioGRID) [PMID 27684187]; GOLGA2 (BioGRID) [PMID 26871637].
RNF6 interacts with HOOK2 (BioGRID) [PMID 26871637]; IKZF1 (BioGRID) [PMID 26871637]; IKZF3 (BioGRID) [PMID 26871637]; KIAA0753 (BioGRID) [PMID 26871637]; KRT15 (BioGRID) [PMID 26871637]; KRT40 (BioGRID) [PMID 26871637]; LDB1 (BioGRID) [PMID 12874135]; LDOC1 (BioGRID) [PMID 26871637]; LMO7 (BioGRID) [PMID 27684187]; LRRFIP2 (BioGRID) [PMID 27684187]; MAGED1 (BioGRID) [PMID 26871637]; MDFI (BioGRID) [PMID 26871637]; MEOX2 (BioGRID) [PMID 26871637]; MID2 (BioGRID) [PMID 26871637]; MIPOL1 (BioGRID) [PMID 26871637]; MTUS2 (BioGRID) [PMID 26871637]; MYO1B (BioGRID) [PMID 27684187]; NR3C1 (BioGRID) [PMID 31645658]; NT5E (BioGRID) [PMID 27684187]; PAWR (BioGRID) [PMID 27684187]; PNMA2 (BioGRID) [PMID 26871637]; PTPN6 (BioGRID) [PMID 29288235, 30496760]; REL (BioGRID) [PMID 26871637]; REPS1 (BioGRID) [PMID 27684187]; RINT1 (BioGRID) [PMID 26871637].
RNF6 interacts with RNF14 (IntAct) [PMID 19345326]; RPGRIP1 (BioGRID) [PMID 26871637]; SPTAN1 (BioGRID) [PMID 27684187]; SSX2IP (BioGRID) [PMID 26871637]; STK4 (BioGRID) [PMID 34970341]; STX11 (BioGRID) [PMID 26871637]; TADA2A (BioGRID) [PMID 26871637]; TAX1BP1 (BioGRID) [PMID 27684187]; TCF4 (BioGRID) [PMID 26871637, 35278611]; TFIP11 (BioGRID) [PMID 26871637]; TJP3 (BioGRID) [PMID 27684187]; TLE3 (BioGRID) [PMID 29374067, 30496760]; TNS2 (BioGRID) [PMID 26871637]; TP53 (BioGRID) [PMID 27249653]; TRIM23 (BioGRID) [PMID 26871637]; TRIM27 (BioGRID) [PMID 26871637]; TRIM37 (BioGRID) [PMID 26871637]; TSGA10 (BioGRID) [PMID 26871637]; UBE2C (BioGRID) [PMID 35456636]; UBE2D1 (BioGRID) [PMID 19345326, 35926709]; UBE2H (IntAct/BioGRID) [PMID 19549727]; USP7 (BioGRID) [PMID 35926709]; USP9X (BioGRID) [PMID 35926709]; VASN (IntAct/BioGRID) [PMID 28514442, 33961781].